Organism: Caenorhabditis elegans
Source: Gene Ontology annotations
Aspect: cellular component
Evidence codes: IBA biological aspect of ancestor; IDA direct assay; IEA electronic annotation

Genes annotated directly (13):
- atg-18 (Autophagy-related protein 18): located in, IDA PMID:22451698
- ccz-1 (Vacuolar fusion protein CCZ1 homolog): located in, IDA PMID:20519582
- ced-6 (Cell death protein 6): located in, IDA PMID:15744306
- cpl-1 (Cathepsin L-like): located in, IEA
- ctns-1 (Cystinosin homolog): located in, IEA
- dyn-1 (Dynamin): located in, IDA PMID:16740477; IDA PMID:18425118
- lmp-1 (LAMP family protein lmp-1): located in, IDA PMID:20133524
- lst-4 (PX domain-containing protein;Sorting nexin lst-4): located in, IDA PMID:21148288; IDA PMID:21494661
- rab-14 (Ras-related protein Rab-14): is active in, IBA | located in, IDA PMID:20921409; IEA
- rab-5 (small monomeric GTPase): located in, IDA PMID:20921409; IDA PMID:22451698
- rab-7 (Ras-related protein Rab-7a): is active in, IBA | located in, IDA PMID:20921409
- snx-1 (PX domain-containing protein): located in, IDA PMID:20133524; IDA PMID:21148288
- snx-6 (PX domain-containing protein;Sorting nexin/Vps5-like C-terminal domain-containing protein): located in, IDA PMID:21148288

Further genes annotated to more specific terms (9):
- rab-19 (Ras-related protein Rab-43)
- ina-1 (Integrin alpha ina-1)
- epg-5 (Ectopic P granules protein 5)
- epn-1 (ENTH domain-containing protein)
- ced-1 (Cell death abnormality protein 1)
- piki-1 (Phosphatidylinositol 3-kinase piki-1)
- ocrl-1 (Rho-GAP domain-containing protein)
- bus-6 (Phosphatidylinositol-4,5-bisphosphate 4-phosphatase)
- lgg-1 (Protein lgg-1)

GO term: phagocytic vesicle
A membrane-bounded intracellular vesicle that arises from the ingestion of particulate material by phagocytosis.
Identifier: GO:0045335
Synonyms: phagosome
Parent terms: is a endocytic vesicle
Child terms with annotated genes: phagocytic vesicle membrane (12); early phagosome (5); phagolysosome (1)
